positive regulation of flower development (GO:0009911)
Arabidopsis thaliana, miEAA, GO Annotations indirect mature

microRNAs (3):
ath-miR156a-5p, ath-miR156f-5p, ath-miR157a-5p
